# BL3007 (RMI1)

Organism: Homo sapiens
Source: Harmonizome dataset NURSA Protein Complexes
Set type: protein complex
Association: protein-protein complex associations by identification of protein in complex recovered using IP-MS
Measurement: protein complex by immuno-precipitation followed by mass spectrometry

Genes (477):
ACTB, ACTC1, ACTG2, ACTL6A, AHNAK, ALYREF, ANKEF1, ANLN, ANXA2, AP3S1, API5, ARFGAP2, ARHGEF2, ARL1, ARL14EP, ARMC7, ATF7IP, ATP6V1D, ATXN10, B3GLCT, BCAS2, BLM, BYSL, C12orf57, C4B,
CACYBP, CALM3, CAMSAP1, CAPRIN1, CAPZB, CBX8, CCAR1, CCAR2, CCT2, CCT3, CCT4, CCT5, CCT6A, CCT7, CCT8, CD2BP2, CDC42EP4, CDC5L, CDCA5, CEP170, CFAP20, CHD8, CHERP, CHTOP, CIP2A,
CKAP5, CLASP1, CLASP2, CNOT1, CNOT7, CNOT9, COPZ1, CPSF1, CPSF6, CPSF7, CRBN, CRTC3, CSE1L, CSF1R, CTNND1, DDB1, DDIT4, DDX17, DDX19A, DDX21, DDX23, DDX39A, DDX3X, DDX3Y, DDX46,
DDX5, DDX50, DDX52, DHX15, DHX9, DIDO1, DNAH2, DNAJA1, DNTTIP1, DSP, DYNLL2, EBNA1BP2, ECT2, EEF1A1, EEF1A2, EFTUD2, EIF2S1, EIF3A, EIF3F, EIF4A1, EIF4A2, EIF4A3, EIF4G1, ELF2, ELF4,
ELOC, ENO1, EPRS1, EWSR1, EXOSC10, EXOSC6, FAAP20, FANCA, FASN, FHL2, FHL3, FIP1L1, FKBP15, FN1, FNBP4, FUS, G3BP1, GAPDH, GATAD2A, GATAD2B, GCN1, GIGYF2, GRIPAP1, GTF2I, GTF3C2,
GTF3C5, GTSE1, H1-1, H1-3, H2AC8, H2BC10, HCFC1, HDAC1, HDAC2, HDLBP, HELLS, HNRNPA1, HNRNPC, HNRNPD, HNRNPF, HNRNPH1, HNRNPH2, HNRNPK, HNRNPM, HNRNPR, HNRNPU, HNRNPUL1, HRNR, HSD17B4, HSF1,
HSP90AA1, HSP90AB1, HSPA1B, HSPA1L, HSPA2, HSPA5, HSPA6, HSPA8, HSPB1, HSPD1, HUWE1, IGFBP3, ILF2, ILF3, IMP3, INO80E, IQGAP1, KCTD1, KCTD15, KDM1A, KIF23, KIF7, KIFC1, KLF16, KMT2A,
KPNA1, KPNB1, LDHA, LMNA, LRRC56, LSM2, LTN1, LUC7L, LUC7L2, MAD1L1, MAGED2, MAP2K2, MAP7, MATR3, MIDEAS, MKI67, MTA2, MTCL1, MTCL3, MTHFD1, MYH11, MYH9, MYL12A, MYL6, NACA,
NAGA, NCAPG, NDRG1, NFATC2IP, NFKB2, NFRKB, NIBAN2, NIFK, NONO, NPM1, NUCLEOLIN, NUDT21, NUMA1, NUP153, NUP155, OTUD4, PABPC4, PAGR1, PARD3B, PARP1, PAXBP1, PBRM1, PCBP1, PCBP2, PCBP3,
PCSK6, PCYT1A, PCYT1B, PDIA6, PDS5A, PDXDC1, PGK1, PHF8, PHGDH, PIAS2, PKM, PKP3, PLIN3, POLD2, POLDIP3, POLR1C, POLR3A, POLR3B, POLR3E, POLR3F, POLR3H, PPIA, PPIH, PPP1CC, PPP1R10,
PRDX6, PRKAR1A, PRPF19, PRPF3, PRPF31, PRPF4, PRPF40A, PRPF6, PRPF8, PRRC2B, PSMC6, PSMD14, PSPC1, PTBP1, PTEN, PUF60, QKI, RACGAP1, RAD50, RANGAP1, RAVER1, RBBP4, RBBP5, RBBP7, RBM10,
RBM14, RBM15, RBM17, RBM25, RBM39, RBMXL1, RCN1, RFC1, RFC2, RFC3, RFC4, RFX5, RIF1, RMI1, RMI2, RPA2, RPL10, RPL10A, RPL11, RPL13, RPL13A, RPL14, RPL15, RPL17P39, RPL18,
RPL18A, RPL19, RPL21, RPL22, RPL23, RPL23A, RPL24, RPL27, RPL27A, RPL3, RPL30, RPL31, RPL34, RPL35, RPL35A, RPL38, RPL4, RPL5, RPL7, RPL7A, RPL8, RPL9, RPLP0, RPLP1, RPLP2,
RPRD1B, RPRD2, RPS11, RPS12, RPS13, RPS14, RPS15, RPS15A, RPS16, RPS17, RPS18, RPS19, RPS2, RPS20, RPS23, RPS24, RPS25, RPS27A, RPS28, RPS3, RPS3A, RPS4X, RPS4Y1, RPS5, RPS6,
RPS7, RPS8, RPS9, RRM2, RSBN1L, RUVBL1, RUVBL2, SAR1A, SART1, SCAF11, SCAF4, SCAF8, SCYL2, SEC16A, SEPTIN10, SEPTIN2, SEPTIN7, SEPTIN9, SERBP1, SETDB1, SF1, SF3A3, SF3B1, SF3B2, SF3B3,
SF3B4, SF3B6, SFPQ, SKP1, SLC27A2, SMARCA1, SMARCA4, SMARCAD1, SMARCB1, SMARCC2, SMARCD1, SMARCE1, SMC1A, SMC3, SMU1, SNAPC4, SNRNP200, SNRNP40, SNRPA, SNRPA1, SNRPB2, SNRPD2, SNRPD3, SNRPE, SNRPF,
SNRPN, SNU13, SP1, SPAG5, SRP14, SRPK1, SRRM2, SRSF1, SRSF11, STAT1, STAT5B, SUPT16H, TACC1, TACC2, TAF15, TAF9, TANC1, TARBP1, TARDBP, TFE3, TFIP11, TIA1, TJP1, TJP2, TKT,
TLN1, TNPO2, TOP1, TOP2A, TOP2B, TOP3A, TOP3B, TPR, TRAFD1, TRIM28, TRIP13, TRMT61B, TTF2, TTK, TTN, TUBA1B, TUBA1C, TUBA3E, TUBA4A, TUBB, TUBB2A, TUBB3, TUBB4B, TUBB6, TXN,
TYW1, U2AF1, U2AF2, U2SURP, UBA5, UBA52, UBAP2L, UBE2S, UBE2Z, USP39, VIM, WDR47, WDR5, WDR82, WEE1, WIZ, WRNIP1, XIRP1, XRCC6, YBX1, YLPM1, YWHAE, YWHAG, ZCCHC8, ZFP91,
ZFR, ZNF613
